SNAI3 (snail family transcriptional repressor 3)
Homo sapiens, ChEA3 tissue library, prostate

Content: genes co-expressed with the factor in samples of this tissue

Co-expressed genes (300):
SLC35G6, LRRC46, RP11-603B24.2, URAHP, DNAAF8, TLCD1, FBXL9P, RP11-21G15.1, ZNF689, RITA1, U47924.6, PRR25, HSD17B1, SLC46A1, ZNF764, AC087163.2, MKRN9P, RP11-57A19.6, KNOP1P4, FAHD1, PPCDC, FIBP, ZFPM1, RP11-428J1.2, TRAJ38,
PIH1D2, HOXC9, RP11-334E6.2, FRG1KP, RP11-51L5.2, NABP2, AC073063.10, MGMT, KICS2, HSD3B7, MMAB, GLTPD2, FDX2, GOLGA8T, PSAT1P4, RP11-368M16.6, THAP7, CISD3, LIPT2, ZNF48, RP11-45P15.2, RP5-827C21.1, ESS2, CTD-2561J22.3, MSRB1,
GDF11, RPL23AP14, BCDIN3D, RPL36, PGP, TTLL2, RNF40, RP11-753B7.2, CBARP, SPATA2L, FRG1EP, RP1-152L7.8, GSTZ1, UQCC3, HNRNPA1P42, PIGM, MIEN1, RP11-480G7.2, RPL23AP88, ITPK1, IGFLR1, DNAJB12, DNAJC30, GS1-388B5.6, RP11-434D2.9,
HTATSF1P1, CTC-260F20.3, PSMC5, KBTBD6, MT3, HMGN1P37, IRF2BPL, DMAC1, ALKBH4, RP11-744K17.8, SFXN4, DNAJC5G, NHLRC4, MRPS11, RPS18P13, DHRS13, STK16, RP11-731J8.1, FGFBP3, LRFN1, ZNRD2, TRAPPC2L, ACOT2, TEDC1, PYCR3,
CLYBL, AL928654.7, CTD-2158P22.1, NTMT1, NSUN5, MRM1, TUFM, COIL, HDDC3, ZNF497, TIMM22, RP11-820I16.2, TEAD4, ZNF771, GFER, TKFC, RPS8P10, ANKRD16, YWHAQP7, TM7SF2, GAS2L2, RPL13, OR7E14P, ACADS, PSMC3,
BOLA2, RP11-983G14.3, TRPM2, HAUS5, NBR2, NLE1, ZC2HC1C, RPL23AP49, CD300LB, MED16, TIMM8B, TDG, GS1-309P15.4, HNRNPA1P63, SURF2, COX4I1, FRG1FP, RAB29, SPOUT1, TRIM64, GSTP1P1, NKX6-1, KBTBD4, COG8, TTC36,
BLOC1S1, FOXO3B, CTD-2272G21.2, FRAT1, JMJD8, GRM3, ANAPC7, RPS26, OGFOD2, APEH, ECI1, NUFIP1P1, NAXE, SEZ6L2, C11orf71, CTD-2090I13.3, HMGB1P1, DHCR7, SMIM10L1, MPI, KRTAP5-4, AC104634.3, ORMDL2, SLC25A23, ABHD15,
GAGE1, EIF1P6, MEIS3P1, JMJD4, AP000354.2, APRT, UBTFL9, RPL13AP6, CD300C, ELP5, RP11-325O24.2, UCK2, METRN, PIGX, VCX3B, RP11-140L24.3, BRI3BP, IGHVIII-76-1, FBXL15, PARP1P1, HADHA, GTF2H3, CNGA4, CLUL1, PCMTD1P7,
PHF23, TRMT61A, TYSND1, GCDH, TMEM223, EEF2KMT, CENPBD1P, RNF34, NDUFS6, DGCR6, ECE2, AC013474.4, TSEN34, DNAJC14, EIF5B, AC068044.1, HMGN2P3, DNASE2, ADAM11, ZNF428, C1orf35, RP11-691N7.6, ZNF747, RP11-510I21.1, ZNF821,
C11orf65, BAIAP3, NKPD1, RP11-14N4.1, SNRNP48, DEFB108C, MRGBP, ORAI1, MPP2, VTA1, FLT3, AC111200.2, NAIF1, OAZ1, RP11-1094M14.8, FAM78A, BRD7P2, FGF22, GRAPL, NOP9, CARMIL2, GJD3, EIF4HP2, NT5M, MAPK3,
N4BP3, ZFYVE19, SUPT4H1, SOX12, HS3ST3B1, SLC25A17, UQCC6, MPV17L2, CYB5D2, RPL13AP17, SLC25A11, MIF4GD, PHKG2, RP11-734E19.1, PPM1N, GEMIN7, CLPB, RPL12P33, TRMT2A, AC027612.3, RP11-297L17.6, LIN7B, PECR, GSC, SNRNP25,
FIMP1, IMP4, RP11-257K9.8, SCD, LRRC10B, UROS, RP11-480O10.2, SMUG1, C8G, POC1A, GRB2, DBIL5P, NKIRAS2, MED31, PCYT2, RPL17P44, MARCHF9, POLR2L, AC139085.2, NR2C2AP, PRMT7, CDADC1, COPS6, TIMM13, RPSAP69
